Organism: Caenorhabditis elegans
Source: WormEnrichr library Phenotypes WormBase 2018
Set type: genes associated with a phenotype

Genes (14):
xpo-1 elt-1 pop-1 cgh-1 dcr-1 kin-19 nhr-25 cki-1 rack-1 let-7 sea-2 C05G5.7 alg-1 apr-1

Gene list: excess seam cells WBPhenotype:0001887
